PMC10235775-Table 1.xlsx-down-SYMBOL
Homo sapiens, Enrichr library Rummagene signatures

Study: PMC10235775
Set type: gene sets mined from supplementary tables of open-access papers
Resource: https://rummagene.com/

Labelled down (1516):
GSTK1, CCNT1, FOXK2, GOLGB1, MFSD6, STK33, PPA2, CLEC16A, SEMA7A, LRP12, RPS29, CREB3L4, GNB1L, RSPRY1, ITGA4, TMEM116, DEAF1, BABAM1, ARL6IP5, MBD4, RPGR, VPS35, TMEM167B, ARL8B, BAG1,
DOP1A, SRSF8, SRRM1, CDYL2, CD99L2, STEEP1, PRMT6, HIGD1A, TMA7, CDC42BPA, GLS, PAK4, SSR2, ZCCHC7, STK32C, HTATSF1, PLA2G4A, CHCHD1, PAIP2, TMEM209, PEDS1, RPS9, RRAGA, DDX39A, USP33,
ATRIP, GNPAT, ATP11A, PHF20L1, AHCYL2, MINDY2, USP53, ADAM10, SAMM50, RHOQ, NCBP2L, RFX1, COA8, ANXA2P2, TFAM, MECOM, NAA38, CD82, AKR7A3, GZF1, CLCN3, HMG20A, TRIM13, LRPAP1, DCP1A,
MBOAT1, TUFM, ATP6AP2, EDF1, PACSIN2, N4BP2, HDAC3, MCM3AP, INTS10, PSMD7, HACD4, PHF13, HSF2, SETD7, TYW3, SRRM2, ZBED4, BEX3, ST6GAL1, LSM12, DPY19L2P2, TBL1Y, NKX3-1, ZDHHC20, AEBP2,
COPZ1, STAT6, GIGYF1, SMARCD2, ASXL1, AEN, ASAP1, RHEBL1, RPS6, MAPK3, ARID5B, RPL15, MYCLP1, STOX2, SMAP2, DCTN2, RNF125, ELP4, RARS2, SLC35E2B, SIAH2, GAREM2, TCF7, GOPC, PIP5K1A,
CLMN, RPL28, ZNF48, CMTR2, ME2, HACD1, ARL4C, PPP4R4, MCM4, NSD2, SCP2, CERK, SUCLG2, MAP4, MOB3A, ALG3, ULBP3, AK6, CROT, SELENOF, STRBP, ERICH1, SHFL, FZD3, HJURP,
GPBP1L1, CDR2L, CRYBG1, CFAP97, CDKN1C, MRS2, ZDHHC21, FAF1, ZNF562, SHPK, GRWD1, ZMPSTE24, PHLPP1, IRGM, BRCA1, CDV3, ZCCHC8, GIT2, ZNF688, ZNF503, VPS37A, SLC38A9, ZFYVE1, SAMD12, TRMT2B,
KDM1A, UBE2F, TMEM248, SKA1, TCF4, RANBP1, RBM25, HCLS1, BRD3OS, DSE, KCNMB4, DOCK2, TMED7-TICAM2, ROCK2, COX8A, CNOT1, SH3GLB2, CSRNP1, GLB1L2, SNX5, MLF2, DCXR, KIAA1191, UQCC6, GRIP1,
B4GAT1, TXNRD1, CALR, EMC2, NR2F6, CD7, EPS15L1, TRDMT1, PSMD8, TMEM177, SLC1A5, TLR6, SNRNP27, PABPC3, VCL, GLCE, PAK1IP1, EIF4G3, BBS10, TRMT10C, TM7SF3, LRRC37A3, PPFIA1, SP4, PPM1N,
CEP290, GPBP1, RNH1, LIPT1, RAD23B, DHX29, SERBP1, OSTC, ANXA2, UBE2J1, MPV17, SWSAP1, LNX2, SF3B3, GUCY2D, ULBP2, NDUFA1, SMCHD1, MIB2, TMEM101, ST13, EIF2B5, RNF19A, PELI2, ZXDB,
NUP153, GRB14, WSB1, PSMD3, KIF23, SNRNP48, NR3C1, DDX18, MRPL51, HYCC1, NT5DC2, NDST1, USP34, ATP6V1D, B3GNT2, TNIP1, POGLUT1, EIF3G, LARP7, EIF5B, CCDC97, LAP3, SIRAL2, IFRD2, PFAS,
ACACB, ADD1, VPS16, TWNK, TADA2B, DGKH, LDAH, RAPGEF1, SIPA1L2, MAU2, AP3M2, ADD2, GMPR, BLVRB, SART3, LBH, NOL4L, PAK6, PACC1, ARMC1, ZXDA, ALDH16A1, BLOC1S1, NR1D2, ARCN1,
TP53I11, ATXN2, ETV3, ZNF22, ZDHHC9, TUBGCP3, NKRF, DNASE2, MAP2K1, DEF8, PISD, TCF3, NCBP2, PRPF40A, SPIN1, MLH1, NDUFB2, KLF2, ZFP62, MSANTD4, RNASEH1, MACIR, ARHGEF1, SLAIN2, HSBP1,
TFAP2C, HNRNPM, SNRPD3, MRPS34, ARHGAP42, SRRT, N4BP2L2, YLPM1, GCLC, TSPYL4, PIK3R5, IGBP1, HEG1, PTPN21, FADS1, DENND4A, STAT5B, GTF2H1, RASL10A, SRPK1, RWDD1, PPP3R1, ZNF609, POLR2H, FAM120A,
APC, RPS7, PPAN-P2RY11, EAPP, IFT57, TSPAN2, EIF6, ALDH9A1, RABL6, CEP57L1, SPIN4, SPCS2, IER3IP1, GNG7, RASAL3, POLR2D, MAP3K20, MT-ND4, PRMT9, SLC8B1, BLVRA, CLIP1, FKBP7, PPM1L, TOLLIP,
TOM1L2, LIMS2, NMB, TMF1, CTBP1, PPP4R2, BICD2, TJAP1, CNKSR3, EFCAB11, OARD1, NUP37, H2BC11, IST1, BCL7B, SMARCD1, GNA12, PCED1B, ABCB8, COX6C, ADPRM, MNDA, IPO11, SELENOW, DNAJB1,
UBE4B, CISD1, DOK1, AHCY, EXOSC7, MRPL41, RAB28, OGFR, PPAN, MED9, EIF1, AASDHPPT, TLX2, RBM18, CAND1, MYL12A, SBNO1, TARDBP, ERGIC3, ZNF207, USP40, NIPBL, ACADVL, RBM42, TCAIM,
TMEM260, PHETA1, MED14, STAU2, FEM1B, TRERF1, URGCP, ISY1-RAB43, RPS27A, ZNF335, TMEM14C, PMS1, SETSIP, RAB5C, ZNF324, TSPAN7, ARMCX3, RRP7BP, TBC1D1, URB2, ATP2B1, TMEM219, BNIP1, EIF4G1, GNPTAB,
EMC7, MAP3K4, DDX54, DUSP3, WDR33, MIGA1, OXLD1, COMMD9, TMA7B, MED18, RAB8A, RAD21, NDUFS2, RASSF2, NOLC1, CD81, MGMT, GALNT12, GPAT4, SLCO5A1, SYAP1, MEN1, EIF2B1, ZNF605, ZBTB7A,
BABAM2, SLC25A11, TMEM68, RBM17, SLC35C1, CACNB2, PRPSAP1, ARG2, FKBP1A, UBALD2, CYFIP2, WDR27, ZNF318, BRPF3, TRIR, ATAD2B, TMEM185B, POLR1A, CCDC6, GDI1, SRP9, CABIN1, MRPS17, EPHB1, RAD51C,
PTPN23, SDF2, EXOSC2, SARS2, CXXC1, MNT, BUD23, CTPS1, GCLM, CRIP2, UBE2M, REST, CHERP, GIGYF2, TMEM50B, PYHIN1, CBX3, RASA2, N4BP1, DNMT1, CA14, PCGF5, CENPH, PAPOLA, TOP1,
ZCCHC4, COMMD3, RPF2, BUB1B-PAK6, YY1AP1, SEC11C, ACBD3, PSRC1, NUMBL, STK35, NDUFA9, CDC45, TTC14, AK9, FUS, GABARAPL3, VEGFA, RAC2, HDGFL3, RUMY4, NBAS, ZFAND6, AARS2, BCKDK, LAMTOR4,
ATP5MGL, CHST2, SPAG7, BMERB1, RCC1, NFE2L3, RAE1, PPP1R9B, MNS1, DCAKD, RPS4X, TLK2, TBC1D15, NSF, RELT, MGRN1, PRKDC, ATP5MJ, OSBP, KHSRP, RFK, ITFG1, MSL2, RHBDF2, RUMY2,
ALDH3A2, HEATR5B, ARL15, TYW1, GSTZ1, ORC6, NEO1, MTA2, MEPCE, FAN1, TIFA, GPC1, PRX, MOB1A, SLC52A1, POMK, SKIC3, CRNKL1, PRPS2, NAT14, RPL18A, HSPA8, ATP5MG, DCTN4, MRPL32,
LRPPRC, ZNF319, RNF126, PAICS, E2F3, SLC25A5, BAK1, BAD, PTPN7, UBE2I, RGL1, WASF1, MAP3K13, TRAPPC2L, SPC24, NF2, SMS, PLEKHF2, TMED9, CPSF6, FBXO5, ANKRD39, SEC61A1, SESN2, ZNF561,
ARHGAP26, DDIT3, MRPS26, ITPA, CENPC, ZPR1, CTSF, ZNF451, OGA, RFX7, SLC25A42, SP3, FAM234A, WDR12, MAX, PLEKHJ1, DUSP9, SLC3A2, RPS19, FUBP1, MRPS22, MBP, GADD45A, KDM3A, RAC1,
ORAI1, DHTKD1, ZNF346, FAM161A, SPPL2B, PITPNM2, ALDH1A2, SUPT16H, NDUFS8, NOTCH2, ZMIZ2, FERMT2, THOC1, SOBP, PPIE, ZNF281, MICALL1, TPM4, CEBPB, HNRNPUL1, B3GALT6, ESYT1, TGFBRAP1, MXRA7, GSKIP,
ATL3, MEAF6, RNF144B, EMG1, SLC15A4, CDC50A, RNF38, FKBP1C, SETX, SCRIB, FAM169A, SEPHS1, SLC45A3, COX5B, CCNY, IPO8, ZMIZ1, HRK, MAPK6, MCCC2, PXMP2, FOXD2, GNE, PSPC1, FOXO3,
NSFL1C, ZNF426, MZT1, EWSR1, EXT2, ZNF780A, UBC, TSPAN5, PTBP3, MAPK1, SAMD8, DUSP10, MACF1, GATA2, MT-ND3, RAB8B, NOG, RPUSD2, MYCL, SLC25A28, MELK, SAMSN1, ZUP1, RWDD4, KIF3C,
PAXIP1, PRPF38A, GLUD2, UBE3D, L3MBTL2, ZNF180, PAFAH1B3, ABHD13, ABLIM1, OSBPL6, NFE2L1, TXLNG, RPL8, TMEM242, KMT2B, GON4L, ITPK1, TRPC4AP, CCT8, GDPGP1, RAP1B, PRPF38B, NQO1, ANXA6, FAT1,
NKAPD1, TBCA, FYB1, THY1, POLR1D, MT-ATP6, CENPK, ZNF780B, IMPA1, EIF4G2, ATG2B, SND1, MAP2K5, TTC3, BAHD1, HADHA, ATP5PO, RUMY3, TSPAN4, TRAPPC4, GFRA1, DCK, RPL39, PSAT1, GTF2H5,
BEND6, ITK, USP2, RNF139, HGSNAT, PLAUR, TRAPPC2, RRP1B, XRCC5, SLC12A2, SIPA1, HIF1AN, MRTO4, DYRK3, SOCS4, PLXND1, PTER, ACYP1, CPVL, ZNF2, RUVBL1, EFNA1, SH3BGRL, GSR, ANKLE2,
BCL2L11, NAXE, PPM1E, ZNF438, DNAJB12, CFAP68, EBAG9, ACOX3, LCK, MED8, ERN1, CAMSAP1, VEZT, SNU13, SCYL3, TSEN54, POLR3F, TLK1, FAM199X, CIAPIN1, ARL5A, PRC1, KLHL36, CCNG1, SLC45A4,
BCOR, ATP5IF1, PPP4R3A, RFC3, GNB2, LATS1, SCAND1, TRIM11, AAGAB, PEX11B, VCP, VANGL1, TYW1B, LCLAT1, MBOAT7, EIF2S1, IER5, TIMM10, SCAF4, GANAB, SF3B2, MAP2K3, TMBIM6, EVI2B, RELB,
RBM41, STK17B, PRMT1, TMEM14B, G2E3, ETV6, PITX1, G6PD, TRIP12, NUP85, IDH3B, ARHGEF28, RCAN3, VPS37C, SERPINB8, PEDS1-UBE2V1, RELL1, GALNT6, PHKG2, MRPL22, LYPLAL1, MYO1B, RCAN1, LIMS1, ARL4D,
XPO5, MYBL1, TRIM28, FBXL12, PPP3CA, CD59, MRPL15, CENPT, CCS, MTA1, ATP2C1, MKLN1, TOX4, RPL27, BTD, ETV5, BRIX1, SLC7A11, RIMS2, TMED7, RASGRP2, AKAP1, DKC1, CXCR4, PDRG1,
SYNE2, TTLL4, PPIL3, TMEM267, IQCE, MREG, KIAA1217, LMO4, GATA3, BOD1L1, PPP4R1, LNPEP, TARS1, SYF2, UVRAG, GLI3, ENGASE, FAM124A, ATP5F1D, KLHL7, TMX2, RASSF7, ETS2, RBPMS2, CUL1,
IL4R, RABEPK, MRPL16, TMEM43, RCSD1, DCPH1, JUND, POLM, STK4, CMTM8, CCND2, JMJD6, AKT3, GMFB, GALNT10, AKR7L, LRRC28, UBR2, ANKRD31, BEX4, CHMP1A, GOLM2, SHARPIN, RBM27, EBP,
RRP7A, INKA2, ANKEF1, YKT6, AMMECR1, NFE2L2, EXOSC3, TIMM17B, CCM2, MTO1, DEPDC1, GTF2H3, POLR2A, PBXIP1, TRAF6, TMEM126A, TXNDC9, UQCC4, NAA10, ARHGAP35, EIF3K, DPY19L2P1, CARS2, PBX3, ZNF212,
CFLAR, RAB7A, SLC38A5, PSMC3, FBXO25, ARFRP1, BRAT1, OTULIN, TIMM10B, PTMA, HAUS8, NUS1, REEP4, UBR7, SEPTIN7, RREB1, TMEM39B, APLP2, TSPAN17, RPS6KA3, TAB2, KMT2A, TSNAX, FHIT, THRA,
ENDOD1, ACTB, PSENEN, TMUB2, AAMP, NOP56, ZSCAN20, DPY19L2, EML6, JMJD8, MRFAP1L1, LMBR1, HESX1, STK26, PARP1, FKRP, FHL1, CSNK1D, EFCAB14, MIDN, TAF4, RAB3IP, SLC9A7, BCS1L, MPHOSPH9,
ODR4, NFKBIA, KCNAB2, AKR7A2, COA3, TRIM14, MPZL1, MT-ND5, CYTH1, CCNH, RPL6, UFL1, PSMB1, MZB1, ATP5MC1, PGM2, MIER1, KNL1, UBAP1, CYTH2, SLC4A7, HNRNPA0, DENND1A, PLRG1, SCCPDH,
YME1L1, ANKRD10, CCT7, ETS1, ARB2A, SF3A1, PHF12, KCNH2, HSPA5, MIEN1, RCAN2, FAM13B, UQCRC2, EIF2B4, PDE3B, GAN, HNRNPD, XPNPEP1, SLC36A4, GLUD1, SLTM, GGCX, AP1G1, SUDS3, METTL23,
CNNM3, HDLBP, MTF1, TRAP1, RETSAT, TAF3, HNRNPR, EEA1, SEL1L, POU3F3, XPC, CHURC1, STXBP5L, CACNB1, LPAR2, RWDD2B, TNKS, CNEP1R1, FOXP1, PFDN4, MRPS21, LEPROTL1, CHMP1B, OTUD4, BTBD1,
ARPC5, CBX2, STK3, CARHSP1, CNP, NUDT2, TUFT1, VMP1, BRAF, GRAMD4, MYBL2, MARK3, CDKL5, TXLNA, HMGXB3, VPS4A, OSBPL1A, TFAP4, TTLL12, GLYR1, CREBZF, LMAN2, RFX3, SAPCD2, SMIM15,
TUT1, SLC35E2A, ADCY1, RB1CC1, BBS5, PLD3, SLC7A5, SAP18, NAPG, PAWR, METTL9, BRWD3, SNAPC4, PSD4, SIVA1, RP2, ID1, PLXNC1, PWWP2B, IFT22, NAGK, S1PR3, ARHGAP5, RAP1GDS1, LGALSL,
RDH14, ADGRL1, ACSL4, EIF2B2, CD247, HMMR, CDC37L1, SBK1, GFUS, EXOSC5, BRCA2, SNIP1, ANKRD27, SOCS3, HCFC1, SLC25A22, CTSB, GREB1, PJA2, CFAP251, FER, CEP72, RBM26, LSM4, TRAF3,
MICOS13, DR1, UQCR11, MRFAP1, ABCA1, POP7, RPS25, CD3G, TBC1D2, ZNF235, CRPPA, YAF2, SRP19, PCMTD2, RUSC2, KLHL21, GPRC5B, MMADHC, GABARAPL2, OPA1, BAP1, ABHD12, TFE3, SIDT2, SNX16,
BZW2, COTL1, NDUFA5, YJEFN3, MICAL2, FAM168A, ADIPOR2, KHDC4, SPRY1, ZBTB6, MED1, PDZD8, TAF9B, COX5A, AKT2, PARP9, LAMTOR5, MALT1, NHERF2, SMARCA2, ENO2, SMIM3, SEPTIN3, UAP1, TBL1X,
TMEM14EP, XRN2, TTLL5, NFIX, HOMER2, B4GALT2, SKIDA1, RSRC1, SSH2, STK39, RNF149, LLGL2, LIMA1, MLC1, TMEM231, PHF2, RPUSD4, ADI1, KRCC1, FECH, ZNF638, HEBP1, UTP20, DUSP1, GMIP,
NRROS, SLC52A2, MON1B, CAPN10, DPYSL2, SCARF1, F12, NUCB2, MRPL17, TEAD4, FLT4, ADORA2B, VASH1, NDUFB8, RPL35A, SQOR, CAPZA2, GTF2F2, PXK, ISY1, TCEAL3, DMAC2, BUB1, LRRC37A, ROMO1,
SMIM7, PPIA, DNPH1, IKZF1, FBXL3, CDCA3, BCL7C, NIF3L1, EPS15, ULBP1, KRR1, PTDSS1, SLIRP, TMEM222, ZFAND1, METTL26, ARHGAP21, LRRC37A2, GABARAPL1, GFPT1, SIGIRR, DEDD, ZNF324B, NETO2, SDF4,
NAV1, ARF6, CUL4A, EIF2B3, NEK1, ATP5MK, SIRAL1, DYNLL1, AUH, QDPR, GPR157, PDCD11, CDIP1, NUP160, UMAD1, MRPL50, ZBTB5, KDELR1, EFCAB5, SF3A3, SATB1, NIN, MYL12B, MMS22L, WAS,
SMC1A, SNAPC2, AIF1L, UCKL1, RAP1BL, PLXNA3, SNRNP40, GINS3, EXOC6, PLEKHA1, LRCH1, LRRC37B, ZER1, DNAJC9, TRAM1, PABPC1, CLPP, ADAT2, USP20, IGBP1C, CEP170B, STXBP4, STX8, CA8, TMEM14A,
GOLGA2, THNSL1, LEPROT, UBE2L6, HNRNPA2B1, IGSF6, CCP110, CCNO, SBNO2, CCDC28A, PPP6R2, MAPK14, IFT122, FBXW7, OSBPL2, PHACTR2, MTHFSD, TAOK1, RORB, CRIPT, CEP70, MAP2K7, FAM81A, FBXO46, PPP1R3D,
PRPF8, FTSJ1, AMH, FUBP3, SEPTIN8, GNAS, DPP10, MT-CO1, ZNF608, LYRM7, CCNE1, NDUFA3, CBX1, AGPS, UBL4A, NCOA1, ZNF791, FBXW11, PIAS4, KHDRBS1, PUM1, WIPF2, ILF3, PTAR1, DDX56,
DNAJC10, AGBL5, LTB4R, PITPNB, HNRNPH1, COPS2, MBNL2, HIBADH, IRAK4, ZNHIT3, UBE3B, MAST2, ANKRD54, ST13P4, RANBP3, CTNNA1, GRK3, GAS2L1, FBL, LYST, MTMR10, PPARGC1B, PRIM1, ARHGAP12, CLK1,
FBXO36, LMBRD1, DYNLL2, CDC42SE2, CDC6, PDCD5, ST13P5, DYNLRB1, CUX1, SCAI, DBN1, OSBPL3, ATP6V1H, MARK2, ASCC2, ZSWIM5, B4GALNT1, ABTB3, HIPK1, CCDC7, RPL13, SNRPD1, HPS1, ATRN, NPC2,
PSMA3, TTL, TCF12, ZWILCH, KLHL15, OSGIN2, ZDHHC6, NDUFC1, SLC35F2, RUNDC1, IARS2, CSK, ZFP28, SCARA3, ZNF266, TMX1, GPLD1, SEC11A, ASAP2, PHF23, RUMY1, GPN1, SERF2, SPPL2A, DCTN5,
MXD4, TMLHE, HIKESHI, MT3, SLC17A5, NDUFAF3, ALMS1, APOO, RNF44, PIGN, CAPN3, SMARCB1, RPS20, ZKSCAN5, ATF7IP, YIF1A, UBXN2B, VAV3, CCNC, GNAQ, TCEAL5, STARD7, SLC7A6, TMEM14DP, SET,
DPH6, TUBE1, CKAP4, VEZF1, GXYLT1, BUB3, TRIM38, COMMD10, AURKA, RNF103, ORMDL2, PFKFB4, COX11, DAPK3, DECR2, PWP1
